Set: urate metabolic process
Species: Homo sapiens
Database: Harmonizome dataset GO Biological Process Annotations 2015
Description: The chemical reactions and pathways involving urate, the anion of uric acid, 2,6,8-trioxypurine, the end product of purine metabolism in certain mammals and the main excretory product in uricotelic animals. (Gene Ontology, GO_0046415)
Link: http://amigo.geneontology.org/amigo/term/GO:0046415
Set type: biological process

Genes (13):
ABCG2, CARMIL1, G6PC1, GCKR, PNP, PRPS1, SLC16A9, SLC17A1, SLC17A3, SLC22A11, SLC22A12, SLC2A9, URAD
